gln
Homo sapiens, Harmonizome dataset GeneRIF Biological Term Annotations

Set type: biological term
Association: gene-biological term associations from literature-supported statements describing functions of genes
Measurement: association by literature curation

Genes (27):
ISG15, GSTP1, PPARG, MTOR, SCN4A, RAP1A, SLC5A1, RAP1GAP, PON1, CYBB, FUT3, SLC1A5, TLR2, GLS, SLC46A1, LEPR, ALOX12, OTOF, F7, HLA-B, CAV3, ERCC2, CEACAM1, ADRB2, EIF2AK4,
FGA, XRCC1
